Organism: Drosophila melanogaster
Source: TFLink, small- and large-scale evidence

Targets (12):
anne, Arl4, Asator, CG31999, CG32017, ey, Fkbp14, Kif3C, myo, pan, PlexB, toy

Transcription factor: HmgZ (HMG protein Z)
